Organism: Homo sapiens
Source: miEAA, NPInter mature

microRNAs (38):
hsa-miR-19b-1-5p, hsa-miR-3167, hsa-miR-301b-3p, hsa-miR-182-3p, hsa-miR-302b-3p, hsa-miR-18a-3p, hsa-miR-520e-3p, hsa-miR-361-3p, hsa-miR-205-5p, hsa-miR-4295, hsa-miR-130b-3p, hsa-miR-409-5p, hsa-miR-139-3p, hsa-miR-520d-5p, hsa-miR-30e-3p, hsa-miR-454-3p, hsa-miR-3666, hsa-miR-18b-5p, hsa-miR-520f-3p, hsa-miR-520a-5p, hsa-miR-138-2-3p, hsa-miR-30d-3p, hsa-miR-382-5p, hsa-miR-670-5p, hsa-miR-221-3p,
hsa-miR-130a-3p, hsa-miR-302e, hsa-miR-302d-3p, hsa-miR-371a-3p, hsa-miR-4735-5p, hsa-miR-520b-3p, hsa-miR-372-3p, hsa-miR-106a-3p, hsa-miR-301a-3p, hsa-miR-302a-3p, hsa-miR-520c-3p, hsa-miR-30b-3p, hsa-miR-373-3p

microRNA set: AP3B1
